positive regulation of type B pancreatic cell development
Sus scrofa, Gene Ontology annotations

Any process that activates or increases the frequency, rate or extent of pancreatic B cell development.

Identifier: GO:2000078
Synonyms: positive regulation of pancreatic B cell development; positive regulation of pancreatic beta cell development
Parent terms: is a positive regulation of cell development; is a positive regulation of epithelial cell differentiation; is a positive regulation of multicellular organismal process; is a regulation of type B pancreatic cell development
Regulates: positively regulates type B pancreatic cell development
Aspect: biological process
Evidence codes: IEA electronic annotation

Genes annotated directly (1):
- RFX3 (regulatory factor X3): involved in, IEA
